Organism: Rattus norvegicus
Source: miEAA, miRWalk GO mature

microRNAs (41):
- rno-let-7a-5p
- rno-let-7d-5p
- rno-let-7e
- rno-let-7e-5p
- rno-miR-1-3p
- rno-miR-124-3p
- rno-miR-127-3p
- rno-miR-132-3p
- rno-miR-145-5p
- rno-miR-146a-5p
- rno-miR-150-5p
- rno-miR-15b-5p
- rno-miR-16-5p
- rno-miR-200a-3p
- rno-miR-200b-3p
- rno-miR-200c-3p
- rno-miR-206-3p
- rno-miR-208a-3p
- rno-miR-21-5p
- rno-miR-221-3p
- rno-miR-222-3p
- rno-miR-23b-3p
- rno-miR-25-3p
- rno-miR-27a-3p
- rno-miR-27b-3p
- rno-miR-290
- rno-miR-29a-3p
- rno-miR-29b-3p
- rno-miR-29c-3p
- rno-miR-30a-5p
- rno-miR-30b-5p
- rno-miR-30c-5p
- rno-miR-30d-5p
- rno-miR-30e-5p
- rno-miR-320-3p
- rno-miR-342-3p
- rno-miR-429
- rno-miR-494-3p
- rno-miR-7a-5p
- rno-miR-92b-3p
- rno-miR-9a-5p

microRNA set: GO0008285 negative regulation of cell proliferation
